Lower limb peromelia
Homo sapiens, Human Phenotype Ontology gene annotations

Peromelia affecting only the lower limbs. That is, the distal parts of the leg are missing leading to stump formation.

Identifier: HP:0009820
Parent terms: is a Aplasia/Hypoplasia involving bones of the feet; is a Peromelia

Genes with this phenotype in their diseases (1):
- LMBR1 (limb development membrane protein 1): acheiropody (OMIM:200500, very frequent)
